# Myxoid liposarcoma

Organism: Homo sapiens
Source: Enrichr library Rare Diseases AutoRIF ARCHS4 Predictions
Set type: genes associated with a disease
Resource: https://amp.pharm.mssm.edu/geneshot/

Genes (200):
ABCC1 ABL1 ACIN1 ACTN4 AKT1 AKT1S1 ANAPC2 ANKRD52 AP3D1 APH1A ARFGAP1 ARHGEF11 ARHGEF2 ASXL1 ATN1 ATXN2L ATXN7L3 BAG6 BAX BLTP2 CALR CAPNS1 CARM1 CCAR2 CCDC71
CDC42BPB CENPB CHERP CHMP4B CHPF2 CIC CLCN7 CLPTM1 CLUH CMTR1 CNOT12 CNOT3 CPSF7 CRTAP CSNK1G2 DCAF15 DHX37 DHX38 DNM2 DOT1L DVL3 EEF2 EIF3B EIF4G1 ERF
FAM168B FBRS FBXL19 FKBP10 FLII FLNA GALNT2 GANAB GATAD2A GCN1 GNB2 GPR107 GRINA GTF3C1 HCFC1 HDGF HDLBP HIRA HNRNPL HNRNPUL1 HTT HUWE1 ILF3 INCENP INF2
INPPL1 INTS1 IRAK1 ISY1-RAB43 KDM5C KHSRP KLF16 LAMB2 LAMC1 LAMP1 LASP1 LMNB1 LMNB2 LONP1 LRP1 LRRC59 MAFG MAPKAPK2 MAZ MGAT1 MINK1 MOGS MYH9 MYO1C MYO9B
NACC1 NAGLU NCOR2 NDST1 NELFB NFE2L1 NOMO1 NOP9 NUCB1 OGFR P4HB PBX2 PCNX3 PES1 PHRF1 PIEZO1 PLCG1 PLEKHM2 PLXNB2 POLR2A POM121 PPP6R1 PRKCSH PRPF19 PRPF8
PRR12 PRRC2A PSMD3 PTBP1 PTPN23 RAB35 RAB5C RAD23B RAPGEF1 RAVER1 REXO1 RNF40 RRBP1 RUSF1 SART1 SBF1 SBNO2 SCAF1 SCRIB SDF4 SEC16A SEC61A1 SELENON SENP3 SEPTIN9
SERPINH1 SETD1A SF1 SF3A2 SKI SLC12A4 SLC39A7 SLC4A2 SMARCD1 SMG5 SMPD4 SND1 SNRNP70 SPINDOC SRCAP SRRM2 SRRT STRN4 SUPT5H SUPT6H SURF4 SYMPK SZRD1 TAF15 TAOK2
TBC1D9B TFE3 TLN1 TMEM259 TMEM63B TPM4 TRAF7 TRIM28 TRIP10 TRRAP TTYH3 U2AF2 UBE2Z UBR4 UBTF UPF1 USP19 VARS1 WDR1 XAB2 YKT6 ZC3H7B ZDHHC5 ZNF598 ZNF865
